Organism: Homo sapiens
Source: miEAA, NPInter mature

microRNAs (8):
hsa-miR-92b-3p, hsa-miR-4325, hsa-miR-32-3p, hsa-miR-367-3p, hsa-miR-25-3p, hsa-miR-363-3p, hsa-miR-137-3p, hsa-miR-92a-1-5p

microRNA set: HCN2
